# positive regulation of intracellular signal transduction (GO:1902533)

Organism: Caenorhabditis elegans
Source: WormEnrichr library Coexpression Predicted GO Biological Process 2018
Set type: genes predicted for the term from their co-expression with genes already linked to it

Genes (176):
gap-1, sem-4, kcc-2, lin-2, plc-1, gcy-28, bug-1, lin-14, saeg-1, twk-7, egl-44, kin-2, cca-1, ncr-1, lfe-2, unc-49, lgc-39, nlg-1, atgp-1, sma-10, fut-8, B0303.11, jnk-1, F41C3.8, tom-1,
rbc-1, lat-2, itr-1, slo-1, unc-43, unc-104, ras-1, nhr-3, dep-1, aex-3, tax-6, che-12, ace-1, kin-36, unc-53, dpy-31, gid-2, kin-29, qui-1, Y42A5A.1, frm-1, vhp-1, gpcp-1, unc-96, unc-14,
unc-80, egl-8, myo-1, vha-5, jph-1, hif-1, abt-2, dyc-1, mca-2, sma-9, cpna-5, bar-1, tmc-1, nep-2, gar-3, gbb-1, ist-1, ipp-5, syx-2, cccp-1, sta-2, kin-1, mrp-1, snf-11, clip-1,
marc-5, ccch-1, gon-2, klu-2, lin-59, camt-1, gtl-1, che-3, Y70G10A.3, dop-5, mrp-2, mgl-2, dlk-1, cka-2, mlk-1, prk-1, snf-3, acy-1, feh-1, gon-1, egl-15, nac-3, tat-2, snf-12, unc-73,
unc-103, let-756, tpa-1, lin-18, acy-3, trk-1, ceh-18, hda-4, egl-10, F21D12.3, uig-1, unc-64, tni-4, gpa-12, pxl-1, mef-2, sulp-7, ckr-2, pgp-11, R07E3.1, olrn-1, unc-82, pde-1, catp-7, unc-13,
unc-16, gpa-7, abts-3, twk-8, gpa-17, trak-1, syd-1, npr-28, ikb-1, C01C4.3, hlh-11, ace-2, pde-6, ZC190.4, F54D1.6, fbxl-1, eps-8, lgc-50, avr-15, exc-5, unc-36, dhhc-2, pgp-10, unc-79, fbl-1,
jun-1, unc-2, kgb-1, rpm-1, aat-5, pde-4, madf-9, unc-83, deb-1, egl-19, daf-4, avr-14, exc-7, unc-10, sesn-1, slo-2, unc-68, nhl-1, soc-2, frm-3, pdfr-1, unc-9, sulp-8, mdl-1, pat-12,
C04E12.4
